# negative regulation of rDNA heterochromatin formation (GO:0061188)

Organism: Homo sapiens
Source: miEAA, GO Annotations indirect mature

microRNAs (54):
hsa-let-7a-3p, hsa-let-7b-3p, hsa-let-7f-1-3p, hsa-miR-1229-3p, hsa-miR-125b-5p, hsa-miR-1272, hsa-miR-1277-5p, hsa-miR-1284, hsa-miR-1343-5p, hsa-miR-190a-3p, hsa-miR-193b-3p, hsa-miR-199a-3p, hsa-miR-199b-3p, hsa-miR-205-5p, hsa-miR-20a-5p, hsa-miR-222-5p, hsa-miR-2681-5p, hsa-miR-300, hsa-miR-3129-5p, hsa-miR-3150a-3p, hsa-miR-3175, hsa-miR-326, hsa-miR-329-3p, hsa-miR-330-5p, hsa-miR-331-5p,
hsa-miR-335-5p, hsa-miR-362-3p, hsa-miR-381-3p, hsa-miR-3941, hsa-miR-4666a-3p, hsa-miR-4667-5p, hsa-miR-4680-5p, hsa-miR-4700-5p, hsa-miR-4789-5p, hsa-miR-5007-3p, hsa-miR-5011-5p, hsa-miR-514a-5p, hsa-miR-5187-5p, hsa-miR-603, hsa-miR-637, hsa-miR-649, hsa-miR-6509-5p, hsa-miR-656-3p, hsa-miR-6763-5p, hsa-miR-6793-3p, hsa-miR-6825-5p, hsa-miR-6845-3p, hsa-miR-7155-5p, hsa-miR-744-5p, hsa-miR-8089,
hsa-miR-8485, hsa-miR-936, hsa-miR-939-5p, hsa-miR-98-3p
